# Retrosplenial area

Organism: Mus musculus
Source: Enrichr library Allen Brain Atlas
Set type: genes expressed above or below the brain average in a brain structure
Resource: http://www.brain-map.org/

Up-regulated or higher (301):
Cib3 C6ORF118 Ptpn14 Ppid Col4a5 Capn13 Ppwd1 Ctrc Csrnp3 Aifm3 Zbtb16 Pygm Atoh8 Alkbh7 Nmu Cdh1 Tgfbr1 Adam2 Zyg11a Pcsk1 Cd3g C17ORF53 Or4n5 Tex11 Ldb2
Alx3 Mybl1 Plekhh2 C5ORF63 Myo1h CXORF65 Kremen2 Zfpm2 Lefty2 Abcb4 Cd36 Tceanc Pdzrn3 Nudt16l1 Epor Rfx6 Zfp593 Fancc Cenpk Pm20d2 Ing2 LOC101928761 Ambn Popdc2 Hrh2
Cdc37l1 Elovl2 Crbn ZNF91 Dnase1 Dclre1c Myl2 Pim3 Rhoc Acmsd Dsg3 Mall Smyd5 Pknox2 Hemk1 Mst1r Or6n1 C11ORF65 Tinag Prap1 Alox12b Cox18 Mei4 Dpy19l2 Zbtb42
Nfix Tbc1d30 Sulf2 Cdh12 Rnf186 Arap1 Serpinb2 Otc Gnb1l Fgf6 Abcd2 Wdr25 Acyp1 C11ORF68 Pjvk Ccr2 Cbfa2t3 Lims2 Serpinb12 Or1d2 Sult6b1 Zfp467 Gpr33 Tyrp1 Hsd11b1
Agrp Nat2 Ddb2 Hscb Kcng2 Slc11a1 Col6a6 Nhej1 LOC102723903 Cyb5r4 Ints12 Aqp2 Dkk3 Bpifb2 Sim1 Fbxl12 Triap1 Pigl Wipf2 Lingo2 Minpp1 Tmem236 Rnf144a Pak4 Trp53i13
OR7C1 Wbp2nl Ttll10 ZNF616 Cxcl2 KIAA1462 Ros1 Dlgap1 Nat8 Arrdc5 C11ORF88 Wdr62 Mcat Oplah Smarca4 Nr4a1 Zfp365 Trpm6 Gdpd4 Krtap15-1 Il20ra Slc61a1 Helt Btn2a2 Tekt5
Osbpl1a Naf1 Slc41a2 Ino80d Alas2 Pcdh9 Neurog1 KIAA1107 Rab33a Fmn1 Fermt2 Zpbp Ppp1r27 Ppil1 CYP2C8 Slc28a1 Dusp3 Mycbp Casq1 Arnt Slc34a2 Il7 Satb2 Chrd Anxa1
Ccn1 Hnf1a Gipc2 Cldn16 Rbpms Crls1 Rfx2 Satb1 Prss50 Spo11 Kcnq5 Ddo Atad2 Ccdc18 Scarf1 Slc10a1 FAM205A Farp1 Thada Gins2 Mtus2 Nudt17 Tox Fam3b Aknad1
Wnt10a Pcdha6 Pi15 Oasl2 Igsf9 C12ORF29 Inhbe Nsl1 Or2ag1 Gpat3 Ascl2 Gdpd3 Tnfrsf11a ZNF175 Zbtb7a Irgc Hspbp1 Zic5 Odam Tmem200a Camp Cdkl4 Bet1l Fshr Lsr
Tmem44 Mmgt1 Shbg Ankrd29 Meox2 Slc6a19 Tmem39a Fyb2 C14ORF93 Plac8l1 Snai3 Fanci Rgs13 Lamc2 Pigc Bcl11a LOC100129924 Opn1mw Npm3 Zfp647 Hs6st3 Fadd Rbm6 Cort Ctla4
Tes Npnt H2ac15 Rdm1 Slc14a2 Ndst3 Nherf4 Spag6 Cdk15 Pla2g2e Tktl2 Pdlim1 Ikzf2 Casp8 Asb1 Lrrk1 C20ORF173 Nemp1 Myo1e Rag2 Scnn1a GZMH Ebi3 Plpp7 Dcstamp
Dmrtb1 C17ORF75 Zfp341 Erg Ppy Ccdc158 Dscc1 Dkkl1 Angpt4 Znrf4 Leo1 Septin1 Gnat2 Pold4 Clec5a Scgb1a1 Zp2 Pkd2l2 Actl9 Mex3c Pcdha1 Ppp1r3a Neurl2 Specc1l Kbtbd12
Stard8

Down-regulated or lower (300):
Abcd4, Abhd5, Acads, Ache, Adgrg2, Akap8, Aktip, Alg2, Ampd2, Amy2b, Ankrd24, Ap1m1, Ap3s1, Hap1, Apoc2, Apoe, Apom, Arhgap22, Arhgap24, Arhgap36, Arid1a, Ascc2, Ascc3, Asl, Bahcc1,
Bambi, Bbox1, Bbs7, Bcap31, Bcl2l12, Bcl7c, Bid, Bphl, C11ORF53, C14ORF37, C16ORF92, C17ORF70, C18ORF21, C19ORF47, C3ORF38, Cachd1, Cacng5, Calb2, Capza1, Card9, Caskin1, Caskin2, Cbx5, Ccna2, Cd5,
Cd8b1, Cdc34, Cdc42ep1, Cdo1, Cdrt4, Cep170, Chrnb2, Ciao1, Clcn5, Col11a1, Comtd1, Crem, Crot, Csk, Ctnnbip1, Cyp51, Dad1, Dbi, Ddc, Dhcr7, Dhrs7, Dlk1, Dll1, Dnajb4, Dpf2,
Dut, Ece2, Ecel1, Ehd4, Eif6, Elovl5, Enah, Entpd6, Epha8, Eps15l1, Erap1, Erh, Exosc3, Fam120b, FAM127C, Fam162a, Fam199x, Fbxl4, Fdps, Fetub, Fgfr1, Fgl2, Fhl1, Foxd3, Frmd4a,
Gabrg1, Gabrq, Gal, Gjb1, Glis2, Glo1, Gmps, Gng11, Gpc3, Gpld1, Gpr101, Gpr171, Gpr45, Grb10, Gtf2h2, Gtf2ird1, Ngb, Guca1b, Haus8, Hinfp, Hpcal1, Hsd17b13, Htr1b, Id4, Ift52,
Il17rb, Ilkap, Inpp5f, Islr2, Itih5, Jkamp, Kcnk13, Kctd9, KIAA0895, Kif26b, Kifc1, Klhl5, L2hgdh, Ldhd, Lgals8, LGALS9B, Lig1, Limk2, Lpin1, Lrch1, Lrsam1, Mab21l2, Maged2, Magel2, Map2k3,
Marveld2, Mcee, Megf11, Metap1d, Mgarp, Mmp15, Mpnd, Mrps12, Mrps5, Msl1, N4bp2, Ncam1, Ndufv3, Necab2, Negr1, Nfkbie, Nherf2, Nit2, Nme3, Nmur1, Nrsn2, Nsfl1c, Nsun5, Nxph4, Oprm1,
Osgin1, P4ha2, Pak2, Pbx3, Pcdh17, Pcolce2, Pctp, Pde6d, Pdgfa, Peg10, Pglyrp2, Pgm1, Phkb, Phospho2, Plaat3, Pnpla6, Poc5, Pofut2, Polr3e, Ppcs, Prelid3b, Prmt2, Prr5l, Ptgr2, Pttg1ip,
Qki, Radil, Ranbp10, Rbm19, Rbms3, Rc3h1, Rcbtb2, Rec8, Ret, Rfk, Rftn1, Rgs10, Rimkla, Rin2, Rnpc3, Rpl18a, Rpl35a, Rpn2, Rps12, Rps13, Rps19, Rps6kl1, S100b, S100pbp, Sack1h,
Scg2, Sdc2, Septin14, SERPINB1, Sf3a1, Sfrp2, Spp1, Slc25a10, Slc29a1, Slc41a3, Slc44a2, Slc45a3, Slc4a4, Slc5a3, Slc6a11, Slc6a9, Slc8a3, Slc9a7, Snx20, Snx22, Sos2, Spag1, Sparc, Spry1, Srbd1,
Syt4, Tbc1d4, Tbrg4, Tcta, Tead2, Tfb1m, Th, Thoc3, Tmem101, Tmem120b, Tmem125, Tmem163, Tmem176a, Tmem186, Tmem35a, Tmem9, Tmie, Lcp1, Tppp3, Trappc2l, Trh, Trim24, Trpc7, Tspan4, Tulp4,
Txndc5, Ubl4a, Ublcp1, UGT1A3, Usp48, Utp6, Vat1, Vcp, Vps72, Wdr18, Wdr6, Wnt4, Zbtb20, Zcchc12, Zdhhc20, Zfand5, Zfhx3, Zfp202, Zfp423, Zfp598, Zfp654, Zmat5, Zmpste24, Znhit6, Zyx
